Organism: Gallus gallus
Source: Gene Ontology annotations
Aspect: biological process
Evidence codes: IEA electronic annotation

Genes annotated directly (3):
- SERPINF2 (serpin family F member 2): involved in, IEA
- THBS1 (thrombospondin 1): involved in, IEA
- CTSZ (cathepsin Z): involved in, IEA

GO term: negative regulation of plasminogen activation
Any process that decreases the rate, frequency or extent of plasminogen activation. Plasminogen activation is the process in which plasminogen is processed to plasmin.
Identifier: GO:0010757
Parent terms: is a regulation of plasminogen activation; is a negative regulation of protein processing
Regulates: negatively regulates plasminogen activation
